MAP3K8 (TPL2)-dependent MAPK1/3 activation
Homo sapiens, miEAA, miRPathDB Reactome mature

microRNAs (14):
- hsa-miR-301a-3p
- hsa-miR-454-3p
- hsa-miR-130a-3p
- hsa-miR-3666
- hsa-miR-653-5p
- hsa-miR-2054
- hsa-miR-488-3p
- hsa-miR-15a-5p
- hsa-miR-4295
- hsa-miR-301b-3p
- hsa-miR-6730-5p
- hsa-miR-493-3p
- hsa-miR-6716-5p
- hsa-miR-624-5p
